Organism: Candida albicans SC5314
Source: Gene Ontology annotations
Aspect: biological process
Evidence codes: IBA biological aspect of ancestor

Genes annotated directly (1):
- MAF1 (RNA polymerase III-inhibiting protein): involved in, IBA

GO term: negative regulation of transcription by RNA polymerase III
Any process that stops, prevents, or reduces the frequency, rate or extent of transcription mediated by RNA polymerase III.
Identifier: GO:0016480
Synonyms: down regulation of transcription from RNA polymerase III promoter; down-regulation of transcription from RNA polymerase III promoter; downregulation of transcription from RNA polymerase III promoter; negative regulation of transcription from Pol III promoter; negative regulation of transcription from RNA polymerase III promoter
Parent terms: is a regulation of transcription by RNA polymerase III; is a negative regulation of DNA-templated transcription
Regulates: negatively regulates transcription by RNA polymerase III
